# polyprenyl diphosphate synthase complex

Organism: Caenorhabditis elegans
Source: Gene Ontology annotations
Aspect: cellular component
Evidence codes: IBA biological aspect of ancestor

A complex that possesses polyprenyl diphosphate synthase activity involved in the synthesis of the isoprenoid chain of ubiquinone whose length varies between organisms.

Genes annotated directly (1):
- coq-1 (All trans-polyprenyl-diphosphate synthase PDSS1): part of, IBA

Further genes annotated to more specific terms (2):
F37B12.3, T01G1.4

Identifier: GO:0032476
Parent terms: is a transferase complex
Child terms with annotated genes: heterotetrameric polyprenyl diphosphate synthase complex (1); dehydrodolichyl diphosphate synthase complex (2)
